Prostatic Diseases
Homo sapiens, DisGeNET, all sources

UMLS: C0033575
Class: Disease or Syndrome

Score 0.3 or more (1):
OXT

Score 0.1 to 0.3 (1):
- KLK3 (kallikrein related peptidase 3)

Score below 0.1, mostly text-mined (70):
AR PLAG1 PROS1 NPEPPS PSAT1 ERG SRD5A2 SERPINA3 ADAM10 AFP ANGPT1 FAS BCL2 CA9 CAT CTNND1 CYP17A1 CYP19A1 GADD45A EGF EGFR FGF2 VEGFD FLT4 FMOD
FOLH1 FOS GJA1 GJB2 GPX1 GSTP1 HIF1A HNRNPU IGF1 IGSF1 KLK1 KNG1 LOX SMAD2 MAS1 MMP2 MMP9 MSMB NOP2 NOS2 NPY SERPINA5 SERPINF1 PGF PITX2
PTEN RASA1 TGFB1 TM7SF2 TMPRSS2 TP53 SLC30A4 AIM2 GDF15 DHRS9 BRD8 SLC2A6 GLCE FLVCR1 RMC1 NSUN5 SLC2A9 ACE2 NAA25 ZFP91
